Organism: Homo sapiens
Source: Probes & Drugs

Targets (5):
- MTOR (mechanistic target of rapamycin kinase): biochemical pActivity 6.43
- BMX (BMX non-receptor tyrosine kinase): covalent; biochemical pActivity 7.71
- BTK (Bruton tyrosine kinase): covalent; biochemical pActivity 7.41
- BLK (BLK proto-oncogene, Src family tyrosine kinase): covalent; biochemical pActivity 6.47
- JAK3 (Janus kinase 3): covalent; biochemical pActivity 7.41

Compound: PD135096
